Organism: Rattus norvegicus
Source: Alliance of Genome Resources disease annotations
Evidence codes: IEA electronic annotation

Associated genes (8):
- Ercc8 (ERCC excision repair 8, CSA ubiquitin ligase complex subunit): implicated via orthology, IEA based on ERCC8 (Hsa), Ercc8 (Mmu), csa-1 (Cel)
- Ercc4 (ERCC excision repair 4, endonuclease catalytic subunit): implicated via orthology, IEA based on xpf-1 (Cel)
- Polr2a (RNA polymerase II subunit A): implicated via orthology, IEA based on RPO21 (Sce)
- Ercc2 (ERCC excision repair 2, TFIIH core complex helicase subunit): implicated via orthology, IEA based on RAD3 (Sce), Xpd (Dme)
- Ercc4l1 (excision repair cross-complementing rodent repair deficiency, complementation group 4-like 1): implicated via orthology, IEA based on xpf-1 (Cel)
- Ercc5 (ERCC excision repair 5, endonuclease): implicated via orthology, IEA based on RAD2 (Sce)
- Ercc6 (ERCC excision repair 6, chromatin remodeling factor): implicated via orthology, IEA based on ERCC6 (Hsa), Ercc6 (Mmu), csb-1 (Cel), ercc6 (Dre)
- Ercc3 (ERCC excision repair 3, TFIIH core complex helicase subunit): implicated via orthology, IEA based on SSL2 (Sce), hay (Dme)

Further genes annotated to more specific terms (1):
Ercc1

Disease: Cockayne syndrome
A syndrome that is characterized by an abnormally small head size (microcephaly), a failure to gain weight and grow at the expected rate (failure to thrive) leading to very short stature, and delayed development.
Identifier: DOID:2962
Synonyms: Cockayne's syndrome; Dwarfism-Retinal Atrophy-Deafness Syndrome; Neill-Dingwall syndrome; Progeria Like Syndrome; Progeria-Like Syndromes; progeroid nanism
Parent terms: is a autosomal recessive disease; is a syndrome; is a Nervous System Heredodegenerative Disorders; is a Multiple Abnormalities; is a Dwarfism
Child terms with annotated genes: XFE progeroid syndrome (3); Cockayne syndrome A (1); Cockayne syndrome B (1); cerebrooculofacioskeletal syndrome (4)
